microtubule cytoskeleton organization involved in establishment of planar polarity
Macaca mulatta, Gene Ontology annotations

A process that is carried out at the cellular level which results in the assembly, arrangement of constituent parts, or disassembly of cytoskeletal structures comprising microtubules and their associated proteins and contributes to the establishment of planar polarity.

Identifier: GO:0090176
Synonyms: microtubule cytoskeleton organisation involved in establishment of planar polarity
Parent terms: is a microtubule cytoskeleton organization; part of establishment of planar polarity
Aspect: biological process
Evidence codes: IEA electronic annotation

Genes annotated directly (2):
- PAFAH1B1 (platelet activating factor acetylhydrolase 1b regulatory subunit 1): involved in, IEA
- BRSK1 (BR serine/threonine kinase 1): involved in, IEA
